# myofibrillar myopathy 13 with rimmed vacuoles

Organism: Danio rerio
Source: Alliance of Genome Resources disease annotations
Evidence codes: IEA electronic annotation

A myofibrillar myopathy that is characterized by progressive muscle weakness and atrophy usually beginning in adulthood, although rare patients may have earlier onset, even in childhood and that has material basis in heterozygous mutation in the HSPB8 gene on chromosome 12q24.

Associated genes (1):
- hspb8 (heat shock protein family B (small) member 8): implicated via orthology, IEA based on HSPB8 (Hsa)

Identifier: DOID:0051045
Synonyms: MFM13; myofibrillar myopathy 13; rimmed vacuolar myopathy
Parent terms: is a autosomal dominant disease; is a myofibrillar myopathy
